# ZNF462 (zinc finger protein 462)

Organism: Homo sapiens
Source: ChEA3 tissue library, pancreas
Content: genes co-expressed with the factor in samples of this tissue

Co-expressed genes (300):
PBOV1, MTATP6P11, ATXN7, OCLM, MTND4P14, MTRNR2L12, HMGB3P7, REV3L, MTND1P11, AAK1, CNOT4, PCLO, TPM3P1, TNRC6B, RPL12P20, SOX5, ZNF571, RP11-571F15.2, MTND5P26, RLIMP1, HELZ, HADHAP1, MTND5P14, CACNA1A, MTND5P2,
MTRNR2L1, HNRNPA3P11, NPM1P30, RP11-677N16.1, SPRED3, PTP4A1P7, PSMD8P1, MBD5, GPR75, MASP2, POU6F2, TRIM33, MTRNR2L10, RP4-730D4.1, TAS2R63P, RP11-713H12.2, EP300, RP11-289A15.1, MAPK6P3, MAMLD1, LRRTM2, DDX3P1, NHLRC2, MTCO1P11, HIVEP1,
RP5-926E3.1, RP11-82O19.2, RFKP1, EYS, RP11-927P21.12, MTCYBP32, NYAP2, HYDIN2, CACNB2, RP11-359I18.1, CTD-2325K12.1, TET2, TJP1, KCNJ6, EBLN2, MTND2P2, USF3, DSCAM, ASH1L, RP11-1113L8.6, OR1F12P, WDFY3, RP11-1109M24.14, MTCO3P2, SLC24A5,
HNRNPA1P14, GRIA3, CTD-2560C21.1, RP1-37M3.8, ZDHHC14, ST18, NF1, CLIP3, KMT2C, GRIK2, HNRNPA1P29, DIP2C-AS1, RP11-316K19.3, RP11-573M3.3, OLA1P1, KMT2A, PRR14L, MTCO3P35, FAM167A, RP11-759A9.2, DNAJC19P5, FTH1P14, CEP126, TAS2R15P, NUTM2HP,
RP11-814E24.3, HSPA8P19, DYNLT3P1, TAC4, DAO, TIGIT, HSPD1P11, A1CF, ENPP1, RP11-325E14.5, ABI2, NMNAT2, MTRNR2L11, HNRNPA1P15, TENM1, CALM2P2, RPL36AP33, RP11-640N20.5, SCN3B, RP11-274B21.1, GNAI1, SCN8A, RP11-592P9.3, MTCYBP3, IQCN,
GPATCH2L, NPAS3, AMMECR1LP1, RALGAPA1P1, RP11-548H18.2, LCOR, AC012513.4, RP11-393I2.2, MTND4LP24, HNRNPA1P68, AC016549.1, GLI3, MTND3P6, BRD7P4, ANKRD17, HNRNPA1P42, PRPS1P2, RP3-425C14.6, AIG1P1, OR5AU1, UHRF2P1, MFSD1P1, RP11-182I10.1, UBN2, POU2F1,
CACNA1D, IKZF4, CFAP144P1, PAICSP1, QRSL1P3, CABS1, RP1-37N7.6, PRDX3P4, ZNF280B, MTRNR2L6, PRLR, LHFPL7, MTND4P32, JMJD1C, RPL7P39, YLPM1, RPS3P2, MTND3P8, AC008074.1, RSL24D1P8, COX6CP13, RP11-174N3.4, RP11-328C8.2, MORF4L1P1, KCTD9P5,
DNAJC19P1, RP11-313C15.2, UBE2Q2P8, AC006427.2, BP-2171C21.2, DNAJB7, GPR135, RAB3B, YBX1P8, CACYBPP1, RNF150, ZNF774, DENND4A, LATS1, RP11-382B18.5, RP11-927P21.6, AC069063.2, VEZF1, MTCO3P28, MTATP6P19, PTH2R, RP11-1023L17.1, NLRP11, MTRNR2L7, RP11-365D9.1,
MYO16, RP11-144H23.2, RP11-1174L13.2, RUNX1T1, MTND4LP21, RGS7, RIMKLBP1, RP11-112L18.1, RP1-305G21.1, BRD10, RP11-529H22.1, MLLT10, AKAP6, LETM2, C3orf49, KSR2, WNK3, NPIPB6, MTND4P10, MAP1B, RP11-384L8.2, RP11-311B14.1, OMG, RP11-317B17.4, RP11-247I13.6,
PLGLB1, RP4-631H13.6, RPL36AP48, RP11-271K11.5, DDX18P1, SKINT1L, ZNF382, RP11-5A11.2, MTND5P15, MIA2, RP5-1173P7.1, ZNF275, PHF21A, RICTOR, INO80D, DTNA, GATAD2B, APC, CTA-298G8.2, PFN1P2, ITPR1, KIAA1549L, NAV1, FKBP1AP2, CNKSR3,
AC013286.1, PPP4R4, RP3-406A7.5, ETF1P2, INVS, SNRPEP9, OR4A14P, RP11-12A20.11, RP11-384A12.1, ATXN2, SERPINA10, CACNA1C, SPIN2A, OR7E7P, HMGB3P32, PABPC1P11, AGO3, ZNF407, RP11-425D10.1, MTRNR2L8, VSTM2A, MTCO3P17, SUMO2P14, ODAD4, CTD-2339M3.1,
RP11-317F20.2, BP-21201H5.1, ARID2, MTND6P5, RBM26, PCM1, TPT1P10, EML6, LINC01347, PCDHGA7, SMG1P1, RP11-367O10.1, SYCP1, KANSL1, CA10, ABHD18, RPRD2, ANK2, PDK3, AC019097.7, MTND4LP16, NDUFB10P2, MAML3, PER2, RPL35AP23
